Organism: Homo sapiens
Source: DisGeNET, all sources
Class: Disease or Syndrome

Score 0.1 to 0.3 (1):
VEGFA

Score below 0.1, mostly text-mined (19):
HTRA1, AMD1, AMD1P2, CFH, PLXNA2, ACTB, C3, CRP, TNC, SMAD2, MFGE8, MMP9, SERPINF1, TNF, TTR, DDIT4, PNPLA2, PLVAP, ARMS2

Disease: Wet age-related macular degeneration
UMLS: C3888896
